Relations of Homo sapiens KLC1 in curated interaction databases, through Pathway Commons

KLC1 interacts with ACACA (BioGRID) [PMID 35831314]; ACTB (BioGRID) [PMID 35831314]; ADRB2 (IntAct/BioGRID) [PMID 28298427]; ADRM1 (BioGRID) [PMID 35831314]; ANAPC2 (BioGRID) [PMID 34079125]; AP1AR (IntAct/BioGRID) [PMID 32296183]; APEX1 (BioGRID) [PMID 28986522]; APP (IntAct/BioGRID/HPRD) [PMID 11144355, 12893827, 16301330, 32814053]; ARCN1 (BioGRID) [PMID 22863883]; ARHGAP17 (IntAct/BioGRID) [PMID 28514442, 33961781]; ARNT (BioGRID) [PMID 27684187]; ASAH1 (BioGRID) [PMID 35831314]; ATCAY (IntAct/BioGRID) [PMID 32296183]; AVL9 (IntAct/BioGRID) [PMID 26496610]; AZIN1 (IntAct/BioGRID) [PMID 26186194, 28514442, 33961781]; BAP1 (BioGRID) [PMID 35446349]; BNIP2 (IntAct/BioGRID) [PMID 25416956, 32296183]; BSDC1 (BioGRID) [PMID 21915095]; BZW1 (BioGRID) [PMID 35831314]; CAPZA1 (BioGRID) [PMID 35831314]; CAPZB (BioGRID) [PMID 35831314]; CARM1 (BioGRID) [PMID 35831314]; CBY1 (IntAct/BioGRID) [PMID 27173435]; CCDC83 (IntAct/BioGRID) [PMID 28514442]; CCNF (BioGRID) [PMID 36114006].
KLC1 interacts with CCT7 (BioGRID) [PMID 35831314]; CCT8 (BioGRID) [PMID 35831314]; CEP135 (IntAct) [PMID 35709258]; CEP295 (BioGRID) [PMID 35831314]; CEP43 (IntAct/BioGRID) [PMID 26638075]; CEP44 (IntAct/BioGRID) [PMID 26496610]; CEP63 (IntAct) [PMID 35709258]; CFTR (IntAct) [PMID 36012204]; CLK1 (IntAct/BioGRID) [PMID 26496610]; CLSTN1 (BioGRID/HPRD) [PMID 16760430, 17332754, 33961781]; COG6 (IntAct/BioGRID) [PMID 28514442, 33961781]; COPB1 (BioGRID) [PMID 22863883]; COPZ1 (BioGRID) [PMID 22863883]; CSDE1 (BioGRID) [PMID 35831314]; CSNK1D (IntAct/BioGRID) [PMID 26496610]; CTPS1 (BioGRID) [PMID 35831314]; CUL3 (BioGRID) [PMID 35563538]; DDB1 (BioGRID) [PMID 35831314]; DDX21 (BioGRID) [PMID 35831314]; DIAPH1 (BioGRID) [PMID 22863883]; DISC1 (IntAct) [PMID 31413325]; DNAJB11 (BioGRID) [PMID 35831314]; DNAJC16 (BioGRID) [PMID 33957083]; DNAJC18 (BioGRID) [PMID 33957083]; DPY30 (IntAct/BioGRID) [PMID 26496610].
KLC1 interacts with DTNBP1 (IntAct/BioGRID) [PMID 26186194, 28514442]; DYNC1H1 (BioGRID) [PMID 35831314]; DYNC1I2 (BioGRID) [PMID 35831314]; DYNC1LI1 (BioGRID) [PMID 35831314]; DYNC1LI2 (BioGRID) [PMID 35831314]; EIF4B (BioGRID) [PMID 35831314]; EIF4G1 (BioGRID) [PMID 35831314]; ELOB (BioGRID) [PMID 35831314]; EP300 (BioGRID) [PMID 33742100]; EPHA2 (BioGRID) [PMID 36736316]; EPHB2 (BioGRID) [PMID 36736316]; EPHB4 (BioGRID) [PMID 36736316]; ERBB2 (IntAct/BioGRID) [PMID 31980649]; EXOC3 (IntAct/BioGRID) [PMID 28514442, 33961781]; EZH2 (BioGRID) [PMID 24457600, 36517590]; F2RL1 (IntAct/BioGRID) [PMID 28298427]; FASN (BioGRID) [PMID 35831314]; FHIP1A (IntAct/BioGRID) [PMID 34882091]; FHIP2A (IntAct/BioGRID) [PMID 34882091]; FHIP2B (IntAct/BioGRID) [PMID 34882091]; GBF1 (BioGRID) [PMID 31519766]; GEMIN5 (BioGRID) [PMID 35831314]; GFRA1 (BioGRID) [PMID 35831314]; GNS (BioGRID) [PMID 35831314]; GOLGA4 (BioGRID) [PMID 35831314].
KLC1 interacts with GSPT1 (BioGRID) [PMID 35831314]; HAT1 (BioGRID) [PMID 35831314]; HDAC1 (BioGRID) [PMID 34709266]; HEATR6 (BioGRID) [PMID 35831314]; HNRNPF (BioGRID) [PMID 35831314]; HNRNPK (BioGRID) [PMID 35831314]; HOOK1 (BioGRID) [PMID 28718761]; HOOK2 (IntAct) [PMID 34882091]; HSPA1A (BioGRID) [PMID 35831314]; HSPA1B (BioGRID) [PMID 35831314]; HSPA5 (BioGRID) [PMID 35831314]; HSPA7 (BioGRID) [PMID 35831314]; HSPA8 (BioGRID) [PMID 27684187]; HSPB1 (IntAct/BioGRID) [PMID 25277244]; HSPH1 (BioGRID) [PMID 35831314]; ICOS (IntAct) [PMID 27135603]; IMPDH2 (BioGRID) [PMID 35831314]; IPO5 (BioGRID) [PMID 35831314]; IQGAP1 (BioGRID) [PMID 35831314]; KDM1A (BioGRID) [PMID 34709266]; KIF2A (HPRD) [PMID 17332754]; KIF2B (IntAct/BioGRID) [PMID 28514442, 33961781]; KIF5A (IntAct/BioGRID/HPRD) [PMID 9624122, 10491391, 22939629, 26344197, 28514442, 33961781 and 1 more]; KIF5B (IntAct/BioGRID/HPRD) [PMID 9624122, 10491391, 12475239, 16760430, 22863883, 22939629 and 6 more]; KIF5C (IntAct/BioGRID/HPRD) [PMID 9624122, 10491391, 26344197, 28514442, 33961781].
KLC1 interacts with KLC2 (IntAct/BioGRID/HPRD) [PMID 17332754, 22863883, 22939629, 26496610, 28514442, 33961781 and 1 more]; KLC3 (IntAct/BioGRID/HPRD) [PMID 9624122, 26496610, 28514442, 33961781]; KLC4 (IntAct/BioGRID) [PMID 22863883, 22939629, 26496610, 28514442, 33961781, 35271311]; KPTN (IntAct/BioGRID) [PMID 26186194, 28514442, 33961781]; KRAS (BioGRID) [PMID 27684187]; KRT31 (IntAct/BioGRID) [PMID 25416956]; LARP1 (BioGRID) [PMID 35831314]; LDLRAP1 (BioGRID) [PMID 21915095]; LMTK2 (IntAct/BioGRID) [PMID 35384245]; LRPPRC (BioGRID) [PMID 35831314]; LRSAM1 (IntAct/BioGRID/HPRD) [PMID 16169070]; MAP1LC3B (BioGRID) [PMID 31006538]; MAP4 (BioGRID) [PMID 35831314]; MAPK6 (IntAct/BioGRID) [PMID 21900206]; MAPK8IP1 (BioGRID/HPRD) [PMID 11238452, 12893827, 24478353]; MAPK8IP2 (HPRD) [PMID 12893827]; MAPK8IP3 (IntAct/BioGRID/HPRD) [PMID 11106729, 32296183]; MAPT (IntAct) [PMID 26269332, 35063084]; MCMBP (BioGRID) [PMID 35831314]; MINDY2 (BioGRID) [PMID 21915095]; MYCL (IntAct/BioGRID) [PMID 28514442, 33961781]; MYH9 (BioGRID) [PMID 35831314]; MYL12A (BioGRID) [PMID 35831314]; MYL9 (HPRD) [PMID 15987681]; NAA10 (BioGRID) [PMID 35831314].
KLC1 interacts with NAA40 (BioGRID) [PMID 33916271]; NAPA (BioGRID) [PMID 35831314]; NCBP1 (BioGRID) [PMID 35831314]; NEURL4 (IntAct) [PMID 29426014]; NFKB1 (BioGRID) [PMID 35831314]; NIN (BioGRID) [PMID 30217970]; NOLC1 (IntAct/BioGRID) [PMID 26496610]; NPEPPS (BioGRID) [PMID 33961781]; NRBP1 (BioGRID) [PMID 35831314]; NTRK1 (BioGRID) [PMID 25921289]; NUMA1 (BioGRID) [PMID 35831314]; ODAD1 (IntAct/BioGRID) [PMID 25416956]; ODF1 (HPRD) [PMID 12594206]; OFD1 (IntAct/BioGRID) [PMID 26638075]; OGA (BioGRID) [PMID 35831314]; ORC3 (IntAct/BioGRID) [PMID 26496610]; OTUB1 (BioGRID) [PMID 35831314]; PABPC1 (BioGRID) [PMID 35831314]; PARD6B (BioGRID) [PMID 35831314]; PBK (BioGRID) [PMID 35831314]; PCM1 (BioGRID) [PMID 30217970]; PDLIM5 (BioGRID) [PMID 35831314]; PHF21A (BioGRID) [PMID 34709266]; PIAS1 (IntAct/BioGRID) [PMID 26496610]; PLEKHM2 (HPRD) [PMID 15905402].
KLC1 interacts with POLR2C (IntAct/BioGRID) [PMID 26496610]; PPIH (BioGRID) [PMID 35831314]; PPP1CA (BioGRID) [PMID 35831314]; PPP1CB (BioGRID) [PMID 35831314]; PPP2CB (BioGRID) [PMID 35831314]; PPP2R1A (BioGRID) [PMID 35831314]; PPP2R2A (BioGRID) [PMID 35831314]; PPP4R3B (BioGRID) [PMID 22863883]; PRKAG3 (BioGRID) [PMID 21915095]; PRKCI (BioGRID) [PMID 35831314]; PRKN (BioGRID) [PMID 35509820, 35987950]; PRPS2 (BioGRID) [PMID 33961781]; PRRC2C (BioGRID) [PMID 35831314]; PSMA1 (BioGRID) [PMID 35831314]; PSMA5 (BioGRID) [PMID 35831314]; PSMB7 (BioGRID) [PMID 35831314]; PSMC1 (BioGRID) [PMID 35831314]; PSMC2 (BioGRID) [PMID 35831314]; PSMC3 (BioGRID) [PMID 35831314]; PSMC4 (BioGRID) [PMID 35831314]; PSMC5 (BioGRID) [PMID 35831314]; PSMC6 (BioGRID) [PMID 35831314]; PSMD1 (BioGRID) [PMID 35831314]; PSMD10 (BioGRID) [PMID 35831314]; PSMD11 (BioGRID) [PMID 35831314].
KLC1 interacts with PSMD12 (BioGRID) [PMID 35831314]; PSMD13 (BioGRID) [PMID 35831314]; PSMD2 (BioGRID) [PMID 35831314]; PSMD3 (BioGRID) [PMID 35831314]; PSMD4 (BioGRID) [PMID 35831314]; PSMD6 (BioGRID) [PMID 35831314]; PSMD7 (BioGRID) [PMID 35831314]; PTGER4 (IntAct/BioGRID) [PMID 28298427]; PTPN1 (BioGRID) [PMID 35831314]; PTPN23 (BioGRID) [PMID 22863883]; RAB10 (BioGRID) [PMID 24478353]; RAB11FIP1 (IntAct/BioGRID) [PMID 26496610]; RAB11FIP2 (IntAct/BioGRID) [PMID 26496610]; RABEP2 (IntAct/BioGRID) [PMID 28514442, 33961781]; RABGAP1 (BioGRID) [PMID 35831314]; RAD50 (BioGRID) [PMID 35831314]; RAP1B (IntAct/BioGRID) [PMID 26496610]; RASSF8 (BioGRID) [PMID 21915095]; RBFOX1 (BioGRID) [PMID 26496610]; RBFOX2 (IntAct) [PMID 26496610]; RBMX (BioGRID) [PMID 35831314]; RCOR1 (BioGRID) [PMID 34709266]; RET (BioGRID) [PMID 30217970]; RFFL (BioGRID) [PMID 30659120]; RIC3 (BioGRID) [PMID 21915095].
KLC1 interacts with RIGI (BioGRID) [PMID 32513696]; RIPK4 (IntAct/BioGRID) [PMID 26972000]; RNF7 (BioGRID) [PMID 35831314]; RNH1 (BioGRID) [PMID 35831314]; RO60 (BioGRID) [PMID 35831314]; RPAP3 (BioGRID) [PMID 35831314]; RPN2 (BioGRID) [PMID 36168628]; RPS10 (BioGRID) [PMID 35831314]; RPS20 (BioGRID) [PMID 35831314]; RUSC1 (IntAct) [PMID 22404429]; RUSC2 (BioGRID) [PMID 34432492]; RUVBL2 (BioGRID) [PMID 35831314]; S100A2 (BioGRID) [PMID 33961781]; SEC23IP (BioGRID) [PMID 35831314]; SFN (IntAct/BioGRID) [PMID 15778465]; SKP1 (BioGRID) [PMID 21915095]; SLK (BioGRID) [PMID 35831314]; SMS (BioGRID) [PMID 35831314]; SNAPIN (IntAct/BioGRID) [PMID 28514442, 33961781]; SNCA (BioGRID) [PMID 17893145]; SORT1 (IntAct/BioGRID) [PMID 26496610]; SPSB4 (BioGRID) [PMID 33961781]; SRSF3 (BioGRID) [PMID 35831314]; ST13 (BioGRID) [PMID 35831314]; SYNE4 (IntAct/BioGRID) [PMID 26186194, 28514442, 33961781].
KLC1 interacts with TACC3 (IntAct/BioGRID) [PMID 32296183]; TIPARP (BioGRID) [PMID 35439318]; TLE3 (BioGRID) [PMID 22863883]; TRAK2 (IntAct/BioGRID) [PMID 26186194, 28514442, 33961781]; TRIM16 (BioGRID) [PMID 35831314]; TRIM25 (BioGRID) [PMID 29117863]; TRIM28 (BioGRID) [PMID 29955894, 35831314]; TRIM33 (BioGRID) [PMID 35831314]; TRIM67 (BioGRID) [PMID 36215168]; TRIP6 (IntAct/BioGRID) [PMID 26186194, 28514442, 33961781]; TRPC4AP (IntAct/BioGRID) [PMID 28514442, 33961781]; TSC1 (IntAct/BioGRID) [PMID 21653829]; TSN (BioGRID) [PMID 35831314]; TSNAX (BioGRID) [PMID 35831314]; UBE2M (BioGRID) [PMID 28581483]; UCHL5 (BioGRID) [PMID 35831314]; USF1 (IntAct/BioGRID) [PMID 28514442]; USP7 (BioGRID) [PMID 25925205]; VIRMA (BioGRID) [PMID 29507755]; VPS26B (BioGRID) [PMID 35831314]; YWHAB (IntAct/BioGRID/HPRD) [PMID 15324660, 17353931, 28514442, 33961781, 35271311, 35831314 and 1 more]; YWHAE (IntAct/BioGRID) [PMID 17979178, 35271311, 36931259]; YWHAG (IntAct/BioGRID) [PMID 17353931, 28514442, 33961781, 35271311, 36931259]; YWHAH (IntAct/BioGRID) [PMID 17979178, 28514442, 33961781, 35271311, 36931259]; YWHAQ (IntAct/BioGRID) [PMID 28514442, 33961781, 35271311, 35831314, 36931259].
KLC1 interacts with YWHAZ (IntAct/BioGRID) [PMID 17353931, 28514442, 33961781, 35271311, 36931259]; ZNF503 (IntAct/BioGRID) [PMID 26496610]; ZNF598 (BioGRID) [PMID 28685749]; ZRANB1 (BioGRID) [PMID 35944360].
KLC1 is in a complex with RAB27A (CORUM) [PMID 22308290]; SYTL3 (CORUM) [PMID 22308290].